Organism: Xenopus tropicalis
Source: Gene Ontology annotations
Aspect: molecular function
Evidence codes: IEA electronic annotation

Genes annotated directly (1):
- tyw1 (tRNA-yW synthesizing protein 1 homolog): enables, IEA

GO term: tRNA-4-demethylwyosine synthase activity
Catalysis of the reaction: pyruvate + S-adenosyl-L-methionine + N1-methylguanine37 in tRNAPhe = L-methionine + 5'-deoxyadenosine + carbon dioxide + H2O + 4-demethylwyosine37 in tRNAPhe.
Identifier: GO:0102521
Parent terms: is a oxo-acid-lyase activity; is a catalytic activity, acting on a tRNA
